Organism: Homo sapiens
Source: Enrichr library PhenGenI Association 2021
Set type: genes mapped to variants associated with a trait
Resource: https://www.ncbi.nlm.nih.gov/gap/phegeni

Genes (23):
- AGER (advanced glycosylation end-product specific receptor)
- ANKRD46 (ankyrin repeat domain 46)
- BAMBI (BMP and activin membrane bound inhibitor)
- CSMD1 (CUB and Sushi multiple domains 1)
- CYCSP6 (CYCS pseudogene 6)
- DLC1 (DLC1 Rho GTPase activating protein)
- GYPA (glycophorin A (MNS blood group))
- KCNE2 (potassium voltage-gated channel subfamily E regulatory subunit 2)
- KMT2D (lysine methyltransferase 2D)
- KRT18P51 (keratin 18 pseudogene 51)
- LINC00310 (long independently transcribed non-coding RNA 310)
- LINC00837 (long independently transcribed non-coding RNA 837)
- MACROD2 (mono-ADP ribosylhydrolase 2)
- MIR4471 (microRNA 4471)
- MRPL14 (mitochondrial ribosomal protein L14)
- NTN1 (netrin 1)
- OR5G1P (olfactory receptor family 5 subfamily G member 1 pseudogene)
- OR5G4P (olfactory receptor family 5 subfamily G member 4 pseudogene)
- PAX7 (paired box 7)
- RPL29P16 (ribosomal protein L29 pseudogene 16)
- SNAR-H (small NF90 (ILF3) associated RNA H)
- SP1 (Sp1 transcription factor)
- TAS1R2 (taste 1 receptor member 2)

Gene set: Exhalation
